Set: abnormal action potential
Species: Mus musculus (genes given as human orthologs)
Database: Harmonizome dataset MPO Gene-Phenotype Associations
Description: change in the electric response of a nerve or other excitable tissue to its stimulation (Mammalian Phenotype Ontology, MP_0005402)
Link: http://www.informatics.jax.org/searches/Phat.cgi?id=MP:0005402
Set type: phenotype
Association: gene-phenotype associations from phenotyping studies of knockout mice
Measurement: association by various assays depending on phenotype

Genes (88):
- ALS2 (alsin Rho guanine nucleotide exchange factor ALS2)
- ANK3 (ankyrin 3)
- ATP1A2 (ATPase Na+/K+ transporting subunit alpha 2)
- ATP2B2 (ATPase plasma membrane Ca2+ transporting 2)
- BSN (bassoon presynaptic cytomatrix protein)
- CACNA1A (calcium voltage-gated channel subunit alpha1 A)
- CACNA1G (calcium voltage-gated channel subunit alpha1 G)
- CCR10 (C-C motif chemokine receptor 10)
- CD86 (CD86 molecule)
- CDH23 (cadherin related 23)
- CHD7 (chromodomain helicase DNA binding protein 7)
- CHRNA3 (cholinergic receptor nicotinic alpha 3 subunit)
- CHRNA9 (cholinergic receptor nicotinic alpha 9 subunit)
- CNGB1 (cyclic nucleotide gated channel subunit beta 1)
- CNTNAP1 (contactin associated protein 1)
- DYNC1LI1 (dynein cytoplasmic 1 light intermediate chain 1)
- EMX2 (empty spiracles homeobox 2)
- EPS8L2 (EPS8 signaling adaptor L2)
- ESPN (espin)
- ETV1 (ETS variant transcription factor 1)
- FGD4 (FYVE, RhoGEF and PH domain containing 4)
- FGFR1 (fibroblast growth factor receptor 1)
- FIG4 (FIG4 phosphoinositide 5-phosphatase)
- GABBR1 (gamma-aminobutyric acid type B receptor subunit 1)
- GABRB3 (gamma-aminobutyric acid type A receptor subunit beta3)
- GJD2 (gap junction protein delta 2)
- GRIA4 (glutamate ionotropic receptor AMPA type subunit 4)
- GRID2 (glutamate ionotropic receptor delta type subunit 2)
- GRXCR1 (glutaredoxin and cysteine rich domain containing 1)
- HCN1 (hyperpolarization activated cyclic nucleotide gated potassium channel 1)
- HCN2 (hyperpolarization activated cyclic nucleotide gated potassium and sodium channel 2)
- HCN3 (hyperpolarization activated cyclic nucleotide gated potassium channel 3)
- HSPG2 (heparan sulfate proteoglycan 2)
- HTRA2 (HtrA serine peptidase 2)
- IL6ST (interleukin 6 cytokine family signal transducer)
- KALRN (kalirin RhoGEF kinase)
- KCNA1 (potassium voltage-gated channel subfamily A member 1)
- KCNA2 (potassium voltage-gated channel subfamily A member 2)
- KCNAB1 (potassium voltage-gated channel subfamily A regulatory beta subunit 1)
- KCNC2 (potassium voltage-gated channel subfamily C member 2)
- KCNJ11 (potassium inwardly rectifying channel subfamily J member 11)
- KCNK18 (potassium two pore domain channel subfamily K member 18)
- KCNK3 (potassium two pore domain channel subfamily K member 3)
- KCNK9 (potassium two pore domain channel subfamily K member 9)
- KCNMA1 (potassium calcium-activated channel subfamily M alpha 1)
- KCNMB4 (potassium calcium-activated channel subfamily M regulatory beta subunit 4)
- KCNN2 (potassium calcium-activated channel subfamily N member 2)
- KCNN3 (potassium calcium-activated channel subfamily N member 3)
- KIT (KIT proto-oncogene, receptor tyrosine kinase)
- LPIN1 (lipin 1)
- LRRK2 (leucine rich repeat kinase 2)
- MADD (MAP kinase activating death domain)
- MECP2 (methyl-CpG binding protein 2)
- MIR96 (microRNA 96)
- MYO6 (myosin VI)
- MYO7A (myosin VIIA)
- NEFM (neurofilament medium chain)
- NF2 (NF2, moesin-ezrin-radixin like (MERLIN) tumor suppressor)
- NFKB1 (nuclear factor kappa B subunit 1)
- NUP155 (nucleoporin 155)
- OPRM1 (opioid receptor mu 1)
- OTOA (otoancorin)
- OTOS (otospiralin)
- PARK7 (Parkinsonism associated deglycase)
- PAX8 (paired box 8)
- PDC (phosducin)
- PHYH (phytanoyl-CoA 2-hydroxylase)
- PMP22 (peripheral myelin protein 22)
- PRX (periaxin)
- RGS14 (regulator of G protein signaling 14)
- S1PR2 (sphingosine-1-phosphate receptor 2)
- SBF2 (SET binding factor 2)
- SCN10A (sodium voltage-gated channel alpha subunit 10)
- SCN11A (sodium voltage-gated channel alpha subunit 11)
- SCN1A (sodium voltage-gated channel alpha subunit 1)
- SCN1B (sodium voltage-gated channel beta subunit 1)
- SCN8A (sodium voltage-gated channel alpha subunit 8)
- SLC12A5 (solute carrier family 12 member 5)
- SLC17A8 (solute carrier family 17 member 8)
- SLC26A5 (solute carrier family 26 member 5)
- SLC6A3 (solute carrier family 6 member 3)
- SLC6A4 (solute carrier family 6 member 4)
- SOX2 (SRY-box transcription factor 2)
- TECTA (tectorin alpha)
- TECTB (tectorin beta)
- TFAP2A (transcription factor AP-2 alpha)
- THRB (thyroid hormone receptor beta)
- TRPV1 (transient receptor potential cation channel subfamily V member 1)
